Organism: Homo sapiens
Source: Harmonizome dataset DGIdb Drug Targets 2026
Set type: drug
Association: protein-drug associations by data aggregation and curation
Measurement: association by data aggregation

Genes (7):
PTGS1, PTGS2, CYP2C9, CYP2C19, CYP1A2, CYP2D6, CYP3A4

Gene set: GLAFENINE
Link: https://dgidb.org/results?searchType=drug&searchTerms=GLAFENINE
